Organism: Homo sapiens
Source: KEA3, GTEx.coexp library
Content: genes co-expressed with the kinase across GTEx samples

Co-expressed genes (300):
CNTLN, NID2, TRPM7, GPC6, SKP2, NT5E, PCDHGB4, LINC01117, CTDSPL2, FBN1, GAS6-DT, IFIT5, SNX7, MFAP3, CEP57L1, DTWD1, LAMC1, CALU, NUP54, RASA1, AXL, ARSK, TMEM119, CUL4B, COPB1,
RECQL, ABI3BP, LAMC1-AS1, DOCK7, IL6ST, LINC02454, TMX3, ULBP3, KIRREL1, C5orf24, TRIO, AGPS, BBS7, OLFML3, RIMOC1, POGLUT3, TNFRSF10B, PRR16, RC3H2, DCBLD1, MXRA8, ARFIP1, TET1, STEAP1, SBF2,
BTBD8, SEC23A, ZNF624, LRRC40, YIPF5, TWSG1, ADM, TAF1B, ADAMTS6, SRPX2, MIER1, PLOD2, FANCB, COL6A3, ZNF670-ZNF695, IKBIP, SPIN4, LOX, LIMA1, HDX, REEP3, AIDA, TAF1A, SPIN2A, DSEL,
AP3S1, PXDN, GOPC, BICC1, FKBP10, XPOT, PTGFR, GCC2-AS1, TRAM1, SLC24A1, PPIG, EEA1, BTN2A3P, NUDCD1, TBC1D23, CRK, PUS7L, KDELR3, ZZZ3, SVEP1, ZNF221, CFAP97, COL5A2, ANXA5, GPR176,
FAM114A1, LRRC58, RECK, USP33, CNIH1, EPS8, PLOD3, MYO1E, RBM7, GOLT1B, LAMA4, ZNHIT6, ZNF354C, HOXC6, MYO1B, MTAP, RAI14, ADAM9, GNPNAT1, NAALADL2, PDS5A, DSE, C5orf15, KLHL9, SLC25A24,
BRIX1, DPY19L4, CEP120, GPX8, PLEKHA8, GTF2H3, TNPO1, TPM4, TMEM263, FKTN, ADAM12, WDR75, DUSP12, ZNF845, MIB1, CHML, CTHRC1, TCEA1, SRGAP1, SNX6, PPIL4, ZNF501, TAF2, STEAP1B, SOCS5,
LINC01111, EHBP1, PLSCR4, SSB, UTP23, EEF1A1, RCN3, AZI2, CYP7B1, SLC25A32, SMAD5, CRIM1, TAS2R31, ABL2, SLFN12, ZNF644, LNCTAM34A, GXYLT1, MOSMO, ATG12, OSTC, DEK, DNAJB14, FRMD6, CTTNBP2NL,
SMIM15, SHOX2, CLMP, MDFIC, HTR7P1, ATP11C, ACTR2, ASCC3, RAB3GAP2, P3H1, SWAP70, SEC24D, CWC22, ADAM10, SEPTIN11, ADAMTS12, DIRC1, EIF2AK4, TMX1, HYCC1, ELK3, TRAM2, NRP1, TCF12, ATF2,
PRRC1, CD109, IGF2BP3, CDC27, FGF7, LOXL2, GORAB, PCDH18, PDCL, MIR199A2, TRIQK, TICAM2, WDR36, KHDRBS1, TWIST1, ADAMTS2, PRIMPOL, TSSC2, FAP, COMMD2, CCBE1, PCNP, ITGBL1, POGLUT2, C9orf85,
PCOLCE, LRP1, CREB1, MME, STX2, LYSMD3, TWIST2, LATS1, ZNF621, C6orf120, ZNF699, YY2, POLK, JRKL, RCN1, ACBD3, FOXD1, CGGBP1, ARL13B, WNT5A, RBM27, MTDH, ANKRD13C, ZNF665, FGF2,
LINC01426, NUS1, SPRED2, SP3, MAGOHB, FZD2, MMP14, ZSCAN23, ARSJ, RAP1B, GABPA, RBM43, PTPN12, IGF2BP2, CCDC80, MBTPS2, KIAA1586, ZNF322, DIS3, MAML2, ZNF484, WASHC4, VGLL3, MANEA, FSTL1,
LINC00968, RPE, FKBP7, PIGK, DNAJC13, SLC35B3, OR7E12P, BBS10, TCP11L1, COL1A2, FAM91A1, CHEK2, VIM, WDFY1, EDA2R, AHR, HERC4, PALM2AKAP2, EXT2, ADAMTSL1, PIK3CA, LGALS1, PAPPA, FN1, FKBP14

Kinase: CSNK1G3 (casein kinase 1 gamma 3)
